# Celsr2

Organism: Mus musculus
Source: miEAA, miRTarBase mature

microRNAs (6):
mmu-miR-362-5p mmu-miR-875-3p mmu-miR-9-5p mmu-miR-145a-5p mmu-miR-17-5p mmu-miR-26a-5p
